# regulation of mitotic cell cycle phase transition (GO:1901990)

Organism: Homo sapiens
Source: miEAA, GO Annotations indirect mature

microRNAs (218):
hsa-miR-520e-3p, hsa-miR-6788-5p, hsa-miR-548a-5p, hsa-miR-519a-3p, hsa-miR-6886-3p, hsa-miR-335-5p, hsa-miR-210-3p, hsa-miR-6744-3p, hsa-miR-1233-5p, hsa-miR-6892-3p, hsa-miR-519c-3p, hsa-miR-6885-5p, hsa-miR-4693-3p, hsa-miR-4287, hsa-miR-516b-3p, hsa-miR-4488, hsa-miR-877-5p, hsa-miR-7110-5p, hsa-miR-548as-5p, hsa-miR-101-3p, hsa-miR-520c-3p, hsa-miR-1237-5p, hsa-miR-4428, hsa-miR-7162-5p, hsa-miR-30c-1-3p,
hsa-miR-548ad-5p, hsa-miR-4757-5p, hsa-miR-4492, hsa-miR-1322, hsa-miR-1226-3p, hsa-miR-4732-3p, hsa-miR-4446-3p, hsa-miR-4689, hsa-miR-770-5p, hsa-miR-3649, hsa-miR-583, hsa-miR-362-3p, hsa-miR-3150b-3p, hsa-miR-516a-3p, hsa-miR-6735-3p, hsa-miR-6826-3p, hsa-miR-331-3p, hsa-miR-4447, hsa-miR-100-5p, hsa-miR-5189-3p, hsa-miR-548y, hsa-miR-4804-3p, hsa-miR-483-5p, hsa-miR-4505, hsa-miR-214-5p,
hsa-miR-6878-5p, hsa-miR-103a-3p, hsa-miR-548ar-5p, hsa-miR-5047, hsa-miR-6827-5p, hsa-miR-296-5p, hsa-miR-6734-3p, hsa-miR-548w, hsa-miR-6852-3p, hsa-miR-30c-2-3p, hsa-miR-559, hsa-miR-4685-3p, hsa-miR-302d-3p, hsa-let-7b-5p, hsa-miR-6784-3p, hsa-miR-608, hsa-miR-3120-3p, hsa-miR-6134, hsa-miR-941, hsa-miR-4453, hsa-miR-4697-5p, hsa-miR-593-5p, hsa-miR-6848-5p, hsa-miR-3612, hsa-miR-5192,
hsa-miR-6752-5p, hsa-miR-372-3p, hsa-miR-4330, hsa-miR-6846-3p, hsa-miR-3065-3p, hsa-miR-26a-5p, hsa-miR-4708-3p, hsa-miR-6847-5p, hsa-miR-185-3p, hsa-miR-3135b, hsa-miR-6859-3p, hsa-miR-6865-3p, hsa-miR-603, hsa-miR-6862-3p, hsa-miR-492, hsa-miR-4472, hsa-miR-548c-5p, hsa-miR-155-5p, hsa-miR-762, hsa-miR-5197-3p, hsa-miR-548j-5p, hsa-miR-519b-3p, hsa-miR-548ak, hsa-miR-373-3p, hsa-miR-149-5p,
hsa-miR-650, hsa-let-7e-5p, hsa-miR-548b-5p, hsa-miR-302e, hsa-miR-6801-3p, hsa-miR-4498, hsa-miR-4538, hsa-miR-548au-5p, hsa-miR-505-5p, hsa-miR-4779, hsa-miR-520a-3p, hsa-miR-548ay-5p, hsa-miR-3686, hsa-miR-6878-3p, hsa-miR-4476, hsa-miR-4651, hsa-miR-6810-3p, hsa-miR-8485, hsa-miR-509-3-5p, hsa-miR-548i, hsa-miR-6752-3p, hsa-miR-6795-3p, hsa-miR-548aq-5p, hsa-miR-3620-3p, hsa-miR-548h-5p,
hsa-miR-4789-3p, hsa-miR-942-3p, hsa-miR-144-3p, hsa-miR-520f-3p, hsa-miR-3909, hsa-miR-548d-5p, hsa-miR-6731-5p, hsa-miR-1910-3p, hsa-miR-582-5p, hsa-miR-2276-3p, hsa-miR-7109-5p, hsa-miR-3616-3p, hsa-miR-6795-5p, hsa-miR-7848-3p, hsa-miR-4257, hsa-miR-1306-5p, hsa-miR-6858-5p, hsa-miR-16-1-3p, hsa-miR-5196-3p, hsa-miR-4750-3p, hsa-miR-92a-1-5p, hsa-miR-4731-5p, hsa-miR-6749-3p, hsa-miR-6766-5p, hsa-miR-302a-3p,
hsa-miR-302c-3p, hsa-miR-493-3p, hsa-miR-5001-5p, hsa-miR-6748-3p, hsa-miR-6876-5p, hsa-miR-24-3p, hsa-miR-548n, hsa-miR-1827, hsa-miR-183-5p, hsa-miR-4469, hsa-miR-548as-3p, hsa-miR-193b-3p, hsa-miR-5787, hsa-miR-938, hsa-miR-874-5p, hsa-miR-6511a-5p, hsa-miR-548ab, hsa-miR-548bb-5p, hsa-miR-328-5p, hsa-miR-8085, hsa-miR-10b-3p, hsa-miR-3665, hsa-miR-22-3p, hsa-miR-18a-3p, hsa-miR-548ae-5p,
hsa-miR-7113-3p, hsa-miR-548o-5p, hsa-miR-6867-3p, hsa-miR-329-3p, hsa-miR-4720-3p, hsa-miR-1304-3p, hsa-miR-1184, hsa-miR-520d-3p, hsa-miR-30c-5p, hsa-miR-657, hsa-miR-6887-5p, hsa-miR-6756-5p, hsa-miR-548am-5p, hsa-miR-302b-3p, hsa-miR-6842-5p, hsa-miR-192-5p, hsa-miR-107, hsa-miR-124-3p, hsa-miR-17-5p, hsa-miR-3652, hsa-miR-186-5p, hsa-miR-215-5p, hsa-miR-6778-5p, hsa-miR-3941, hsa-miR-6887-3p,
hsa-miR-4784, hsa-miR-3200-3p, hsa-miR-1224-3p, hsa-miR-3162-3p, hsa-miR-4443, hsa-miR-874-3p, hsa-miR-548ap-5p, hsa-miR-25-3p, hsa-miR-2467-3p, hsa-miR-6846-5p, hsa-miR-637, hsa-miR-16-5p, hsa-miR-4430, hsa-miR-1301-3p, hsa-miR-4660, hsa-miR-520b-3p, hsa-miR-5193, hsa-miR-92a-2-5p
